# ZNF417 human tf ARCHS4 coexpression

Organism: Homo sapiens
Source: Enrichr library ARCHS4 TFs Coexp
Set type: genes whose expression correlates most with the named gene across public RNA-seq samples
Resource: http://amp.pharm.mssm.edu/archs4

Genes (299):
HYKK, ZNF774, RP11-436J20.1, RPS10P20, RPL21P39, BAZ2B, SLC25A16, POU5F2, RP11-58E21.1, HAPSTR1, CHD2, IPO5P1, BCLAF3, PBOV1, NUGGC, RICTOR, ACOT11, SBF2, AC110926.4, RPL7P38, USP49, TPM3P7, MPV17L, SLC9A4, ZNF780A,
ALG11, BMS1P2, RP5-1000K24.2, ZNF506, KCNA7, LRMDA, ADGRD2, ZNF8, ZNF829, CCDC38, ABHD18, NPFFR1, CARF, RNFT2, TMEM116, RP11-339B9.1, ZNF791, TET2, ZNF605, RP11-428G5.7, ZNF264, RPL37P15, RP11-252A24.2, ZNF461, CCDC30,
CCDC122, CTB-134H23.3, POLR2J3, HCAR1, MBD5, GABPB2, ERV3-1, ZNF891, GFOD2, CTD-2245F17.3, OTUD6A, ZBTB37, ZNF969P, ZNF850, CTD-2583A14.9, CYP1A2, AMD1P4, LDHAL6CP, ANKRD12, TMEM68, RP11-307A17.2, LCN15, VPS13B, SLC25A53, OPA3,
AP4S1, HTR3B, WHAMM, GTF2IP7, SLC30A2, ZNF321P, CFAP69, TIRAP, TCAF2, RPS7P13, RP1-140J1.4, FBXL20, CTA-276O3.4, AGO3, EIF1P4, ZNF587B, CA5B, GTPBP10, TCHP, GTF2IRD2, SGK3, HYCC2, CYB5R5, TUT4, ZNF382,
MISO1, ZNF814, MAPKAPK5, CCDC90B, ARHGAP28, PPIAP3, WFDC1, ANGEL2, RP11-687F6.4, PKD1L2, REV3L, ZNF716, PIK3C3, NICN1, EPC1, LDHC, ZNF7, ZNF713, CFLAR, AKAP9, EXOSC6, RPL21P106, RP11-586D19.1, TRIM73, ARID1B,
SMG1P4, ZNF718, PARGP1, PNPLA1, C1orf167, MCPH1, AC090154.1, CERS5, RP11-44F14.1, RP11-437B10.1, OLA1P3, RP11-386I23.1, PCBD2, SUZ12P1, ANP32AP1, PCDHB1, F2RL3, CATIP, ADAMTSL3, CCDC125, ZNF160, RP11-402G3.4, VWC2, AKR1B15, SPINK9,
ZNF665, ORC4, XRN1, STAG3L2, GLB1L3, IRGQ, TMEM213, AC013429.4, KLHL24, ANKRD44, IGHVII-28-2, CRLF3, RPAP2, ZNF431, OR7D2, SMG1P1, C4orf36, NHLRC2, CA5A, ALG14, N4BP2L2, RP11-1029M24.1, MACROD2, GLIPR1L2, NAP1L4P3,
SRSF12, ZNF426, SPATA6L, BDP1, ZNF250, RP11-256K7.1, AL645728.1, ZBTB8B, CTC-281F24.3, MRLN, IZUMO2, SLFN12L, KRT8P44, ASPA, ZNF587, TNRC6B, MED17, LRRC36, RRN3P1, ETNK1, FAM221A, SMAD2, SLC52A1, SLC35E3, ARHGAP15,
FAM76A, GPR155, MDM4, RP11-169L17.3, RGPD5, ZNF37BP, WDPCP, RP11-74M13.4, COX18, LINC02210, TSLIG3C, GRM7, ZNF483, ZBTB25, ODF2L, ZKSCAN1, ZNF101, SIGLEC11, MORN3, PDXDC2P, ZNF486, AC010287.1, PIGX, RPL23AP97, GALR1,
ZNF257, AKAP5, TOR1AIP2, PGBD4, HELB, HERC1, SMG1P5, RP11-90H3.2, ZCCHC10, SHISAL2A, RPL29P25, ANKRD36, ESYT3, AC007040.11, HLA-L, EPPIN, APAF1, ZNF844, NPAP1, RP1-76C18.1, DLEU1, CTD-2290C23.1, RPL31P28, RPL21P135, CDKL5,
ZNF562, SLC71A3P, KANSL1L, AP000797.1, ZSCAN30, ZNF91, PCMTD1, RP11-366M4.1, MTND4P30, CCDC57, FAM228B, TMEM105, ZNF292, ZFP14, AP000769.1, NLRP12, CTC-425K20.1, ZNF429, RP11-465B22.3, RPL21P42, CABP4, ABCA9, ZNF525, RPSAP73, KIF6,
ZNF674, ZNF793, KIR3DX1, ATP6V0A2, CTD-2554C21.2, ZNF460, UBE2I, ZNF445, CICP27, FLJ42102, ZNF333, LHFPL5, YWHAQP5, MORF4L1P1, AC009060.1, CLEC4C, ZNF527, KIAA1328, CSPG4P12, DAAM1, AL365202.1, CNKSR3, FBXO48, RP11-33O4.2
